# Fibular aplasia

Organism: Homo sapiens
Source: Enrichr library Rare Diseases GeneRIF ARCHS4 Predictions
Set type: genes associated with a disease
Resource: https://www.ncbi.nlm.nih.gov/gene/about-generif

Genes (200):
ABAT ADCYAP1R1 AFDN AGAP1 ANKRD6 ARHGAP21 ARHGAP35 ARHGEF17 ARHGEF4 ARNT2 ARPIN ATP1A2 ATP1B2 ATRN B4GALNT4 BCAN BOC C14orf132 C1QL1 C2orf72 C8orf34 CACNG7 CADM4 CCDC13 CDC42BPB
CDC42EP4 CDH2 CDH20 CDO1 CELSR1 CELSR2 CHD6 CHST3 CLIP2 CNTFR COL4A5 CRB2 CSNK1E CSPG5 CTNND2 CYP2G1P DAAM2 DAG1 DCHS1 DCLK2 DDR1 DDX17 DDX6 DIPK1C DOCK7
DTNA DTX4 DYNC1LI2 EDNRB EFNB3 EPHB2 EXTL3 FABP7 FAM168A FAM181B FAM199X FAT3 FGFBP3 FIBIN FKBP10 FMNL2 FZD3 GABBR1 GAREM2 GDF6 GFAP GOLM1 GPM6B GPT2 GTF2I
HES1 HSP90AA1 ID4 IGDCC3 IRX2 JAM2 JUN KAZN KCND3 KCNJ10 KIF1B L3MBTL4 LIFR LIPG LLGL1 LRIG1 LRP1 LRP4 LRRC4B LRRN2 MAGED4B MAN1C1 MAP3K19 MARCKSL1 MEGF8
MIR9-1HG MPDZ MSI2 MTCL2 MTSS2 NCAM1 NCAN NDST1 NEO1 NFIX NLGN2 NOTCH3 NPAS3 NR2F1 NTN1 NTRK2 OBSL1 OLFM2 OLIG1 OLIG2 PALM PCDHGC3 PCGF2 PEAK1 PIK3R2
PLCG1 PLPP3 PLXNB1 PLXNB3 PMP2 POU3F3 POU3F4 PRR23C PRRC2B PTCH1 PTPRD PTPRS QKI RANBP3L RFX4 RGMA RHOB RIBC1 RND2 RP11-260N14.1 RP11-32B5.1 RPL23P2 S1PR3 SALL1 SASH1
SCARA3 SCD5 SCN1A SCRG1 SDC3 SDK2 SEMA5B SHC3 SIN3B SIPA1L2 SLC1A3 SLC6A11 SLIT1 SLIT2 SMARCC2 SNCAIP SORCS2 SOX2 SOX21 SOX8 SOX9 SPAG9 SPARCL1 SPON1 SPTAN1
SRGAP3 SULF1 SYT11 SYT9 TENM4 TJAP1 TNPO2 TRIL TRIM7 TRIO TSPAN11 TTYH1 VANGL2 VIPR2 VPS13D WDFY3 WLS WWC1 ZBTB20 ZC3H7B ZCCHC24 ZFP36L1 ZMIZ1 ZNF264 ZNF532
